DNA methylation involved in embryo development
Homo sapiens, miEAA, miRPathDB GO Biological process mature

microRNAs (7):
- hsa-miR-193b-3p
- hsa-miR-200b-3p
- hsa-miR-26a-5p
- hsa-miR-29a-3p
- hsa-miR-29b-3p
- hsa-miR-29c-3p
- hsa-miR-762
